GO term: cellular response to glyoxal
Species: Homo sapiens
Database: Gene Ontology annotations
Description: Any process that results in a change in state or activity of a cell (in terms of movement, secretion, enzyme production, gene expression, etc.) as a result of a glyoxal stimulus.
Identifier: GO:0036471
Parent terms: is a cellular response to aldehyde
Aspect: biological process
Evidence codes: IDA direct assay; IEA electronic annotation

Genes annotated directly (1):
- PARK7 (Parkinsonism associated deglycase): involved in, IDA PMID:22523093; IEA
